microRNA set: Cardiomyocyte Differentiation
Species: Homo sapiens
Database: miEAA, TAM Function precursor

microRNAs (3):
- hsa-mir-222
- hsa-mir-424
- hsa-mir-590
